Organism: Homo sapiens
Source: Enrichr library Enrichr Libraries Most Popular Genes
Set type: genes that appear most often in gene set libraries or data types
Resource: http://amp.pharm.mssm.edu/Enrichr

Genes (103):
CBY1, ICAM1, MPV17, MTX3, NUP133, LOC100131067, ZNF793, ZNF566, ZFP69B, RUSC2, MRPL3, NIT2, H2BC10, NIF3L1, CIMIP6, MIR663A, SNX32, ZNF398, DCTN5, LOC728752, TMED1, CFDP1, ZNF568, ZNF331, FBXO22,
CENATAC, EMC4, PTGR2, GNRHR2, C15orf40, LOC646851, FKBP9, UBLCP1, LINC00265, SLC35G2, LOC387723, ZNF260, EXOC7, ZFP64, INPP4B, CNPY2, ZNF830, NANP, SPAG5-AS1, ZNF573, DBF4B, CCDC124, ALG6, MTIF2, TIMM8B,
LOC284801, DMAC2L, RAMAC, ZNF561, TMEM168, DNA2, RFC4, MTHFS, MED19, ERAL1, LOC284385, INTS14, LOC144571, TTK, DUS2, DCTN6, LOC339529, RNF32, C4orf36, ACACA, CCDC43, SMIM15, HCG25, CENPO, FANCI,
ZNF613, TADA2A, RNF32-DT, MCC, XRN2, TWNK, ZNF425, CDCA5, PTRHD1, SNORD46, DHX30, UBAP2, MIR4707, FHIP1A, PTPDC1, DEPDC1B, ZNF544, DSCC1, GTF2E1, TMEM126B, ZNF215, SLC67A2, UQCR10, TOPBP1, MACROD1,
SFSWAP, ZNF829, CCDC134

Gene list: Epigenomics Roadmap HM ChIP-seq
